# ZFC3H1

Organism: Homo sapiens
Source: miEAA, miRTarBase mature

microRNAs (14):
hsa-miR-25-3p hsa-miR-32-5p hsa-miR-342-3p hsa-miR-3613-3p hsa-miR-363-3p hsa-miR-367-3p hsa-miR-520d-5p hsa-miR-524-5p hsa-miR-5589-3p hsa-miR-5692b hsa-miR-5692c hsa-miR-6777-3p hsa-miR-92a-3p hsa-miR-92b-3p
